# CDK2

Organism: Homo sapiens
Source: Harmonizome dataset PhosphoSitePlus Substrates of Kinases
Set type: kinase
Association: substrate-kinase associations from low-throughput or high-throughput phosphoproteomics data
Measurement: association by data aggregation

cyclin-dependent kinase 2. This gene encodes a member of a family of serine/threonine protein kinases that participate in cell cycle regulation. The encoded protein is the catalytic subunit of the cyclin-dependent protein kinase complex, which regulates progression through the cell cycle. Activity of this protein is especially critical during the G1 to S phase transition. This protein associates with and regulated by other subunits of the complex including cyclin A or E, CDK inhibitor p21Cip1 (CDKN1A), and p27Kip1 (CDKN1B). Alternative splicing results in multiple transcript variants. [provided by RefSeq, Mar 2014] (NCBI Entrez Gene Database, 1017)

Genes (270):
AARS2, ADD1, ADD3, AFDN, AKIRIN2, ALDH5A1, AMOT, ANKLE2, ANKRD17, APC, ARHGAP19, ARID1A, ARID4A, ATF2, ATRIP, BACC1, BARD1, BAZ2A, BOD1L1, BRCA1, BTG1, C1orf198, C9orf40, CALD1, CAMSAP1,
CC2D1A, CCDC6, CCNA2, CCNE1, CDC25C, CDC5L, CDC6, CDC7, CDK16, CDK2, CDK7, CDKN1A, CDKN1B, CDKN2D, CDT1, CDX2, CEBPB, CENPF, CHD4, CHD7, CHEK1, CIC, CNOT12, CRMP1, CROCC,
CRTC2, CTTN, CTTNBP2NL, DBNL, DDX3X, DHX38, DIAPH3, DLG1, DLGAP5, DMAP1, DNM1L, DNM2, DNMT1, DPF2, DPYSL3, DTL, E2F5, EEF2, EFHD2, EIF2A, EIF4A3, EIF4G1, ELAVL1, ELF4, EML3,
EPB41L3, ERAL1, ESR1, EYA3, EZH2, FAM168B, FOXC1, FOXK2, FOXM1, FOXO1, FOXP3, GATA3, GATAD2A, GIGYF2, GMPS, GORASP2, GRK2, GTF2F1, GTF2I, H1-1, H1-4, HIRA, HMGA1, HMGN5, HNRNPD,
HNRNPH1, HNRNPH2, HNRNPK, HNRNPUL1, ID3, ILF3, ILRUN, IMPDH2, INCA1, ING5, INO80E, IREB2, ITGB3BP, JPT2, KAT7, KDM2A, KIF22, KMT2D, LARP1, LIG1, LIG3, LMNB2, LRCH3, LRWD1, MACF1,
MARCKS, MCL1, MCM2, MCM3, MCM3AP, MCM4, MCM7, MDC1, MDM2, MED1, MICALL1, MKI67, MRPS18B, MRTFA, MTA1, MTA2, MTHFD1L, MYBL2, MYOD1, NBN, NCAPH, NDE1, NELFA, NOB1, NOSIP,
NPAT, NPM1, NR1I2, NUCKS1, NUCLEOLIN, NUDC, NUFIP2, NUMA1, NUP107, NUP133, NUP153, NUP98, ORC1, ORC2, PABIR1, PAICS, PARP10, PBRM1, PDS5B, PELP1, PGR, PHF6, PML, POLL, POLM,
POLR2A, POU2F1, PPP1CA, PPP1R12C, PPP1R35, PRKAR1A, PRPF3, PRPF31, PRRC2A, PTHLH, PTPN2, PTPN6, PYCR1, PYCR2, QTRT1, RAD18, RAD9A, RALY, RANGAP1, RB1, RBBP8, RBL1, RBL2, RBM27, RPL11,
RPL12, RPS27, RPS27L, RPS3, RRM2, RRN3, RUNX1, SAMHD1, SCML2, SETDB1, SF3B1, SIRT2, SKP2, SLAIN2, SMAD3, SNAPIN, SNRNP70, SNW1, SORBS3, SPAG9, SPDL1, SRRM1, SRSF11, SRSF9, STMN1,
SUDS3, SUPT5H, SUPT6H, TANC1, TBCE, TCF3, TCOF1, TERF2, TERF2IP, TFAM, TFCP2, THRAP3, TICRR, TK1, TOPBP1, TOR1AIP1, TP53, TP53BP1, TP63, TP73, TPR, TPX2, TSLIG2, TSPYL2, TSR1,
TUBG1, UBE2A, UBE2O, UBTF, UBXN1, UHRF1, UNG, USP37, VIM, VIPAS39, XRCC1, XRCC6, ZBTB16, ZC3H11A, ZC3H18, ZC3HC1, ZHX1, ZMYM3, ZNF609, ZYX

Link: http://www.ncbi.nlm.nih.gov/gene/1017
